Organism: Xenopus tropicalis
Source: Gene Ontology annotations
Aspect: biological process
Evidence codes: IBA biological aspect of ancestor

Genes annotated directly: involved in, IBA (6):
- pfn1 (profilin 1)
- mtss1 (metastasis suppressor 1, gene 1)
- pfn2 (profilin 2)
- synpo2 (synaptopodin 2)
- synpo (synaptopodin)
- synpo2l (synaptopodin 2-like)

Further genes annotated to more specific terms (9):
arhgef10 arhgef10l fhod1 fhod3 limch1 limk1 LOC101730247 ppm1e ppm1f

GO term: positive regulation of actin filament bundle assembly
Any process that activates or increases the frequency, rate or extent of the assembly of actin filament bundles.
Identifier: GO:0032233
Synonyms: up regulation of actin filament bundle formation; up-regulation of actin filament bundle formation; upregulation of actin filament bundle formation
Parent terms: is a regulation of actin filament bundle assembly; is a positive regulation of cellular component biogenesis; is a positive regulation of cytoskeleton organization; is a positive regulation of supramolecular fiber organization
Regulates: positively regulates actin filament bundle assembly
Child terms with annotated genes: positive regulation of stress fiber assembly (9)
